Organism: Macaca mulatta
Source: Gene Ontology annotations
Aspect: biological process
Evidence codes: IEA electronic annotation; ISS sequence or structural similarity

Genes annotated directly (1):
- ADIPOQ (adiponectin, C1Q and collagen domain containing): involved in, IEA; ISS

Further genes annotated to more specific terms (4):
- SIRT1 (sirtuin 1)
- PIK3CD (phosphatidylinositol-4,5-bisphosphate 3-kinase catalytic subunit delta)
- PIK3CB (phosphatidylinositol-4,5-bisphosphate 3-kinase catalytic subunit beta)
- ANXA1 (annexin A1)

GO term: positive regulation of myeloid cell apoptotic process
Any process that activates or increases the frequency, rate, or extent of myeloid cell apoptotic process.
Identifier: GO:0033034
Synonyms: up regulation of myeloid cell apoptosis; up-regulation of myeloid cell apoptosis; upregulation of myeloid cell apoptosis
Parent terms: is a regulation of myeloid cell apoptotic process; is a positive regulation of apoptotic process
Regulates: positively regulates myeloid cell apoptotic process
Child terms with annotated genes: positive regulation of neutrophil apoptotic process (3); positive regulation of macrophage apoptotic process (1)
